Gene list: B0507.1
Species: Caenorhabditis elegans
Database: WormEnrichr library PPI Hubs BioGRID 2018
Set type: interaction partners of the named gene

Genes (12):
- crim-1 (Cysteine-rich motor neuron 1 protein;Cysteine-rich motor neuron 1 protein-like)
- sgt-1 (SGTA homodimerization domain-containing protein)
- alfa-1 (ALS/FTD Associated gene homolog)
- ccar-1 (DBC1/CARP1 catalytically inactive NUDIX hydrolase domain-containing protein;SAP domain-containing ribonucleoprotein)
- Y39B6A.1 (Histidine-rich glycoprotein-like)
- T21H3.1 (Fungal lipase-type domain-containing protein)
- sydn-1 (Synaptic defective enhancer 1)
- K04F10.7 (Protein FAM76A)
- rpl-5 (Large ribosomal subunit protein uL18)
- ZK849.1 (PDZ domain-containing protein)
- ces-1 (C2H2-type domain-containing protein)
- atp-3 (Oligomycin sensitivity conferral protein)
